Organism: Drosophila melanogaster
Source: FlyBase phenotype annotations (phenotypic class, or the anatomical structure affected)

Genes whose perturbation gives this phenotype (12):
- mirr (mirror): mirr<SaiD3> PMID:10572059; mirr<X52> PMID:10572059
- skd (skuld): skd<T413> PMID:11171343; skd<T13> PMID:11171343; skd<T606> PMID:11171343
- Egfr (Epidermal growth factor receptor): Egfr<f11> (larval stage, somatic clone) PMID:8404527
- su(f) (suppressor of forked): su(f)<8> (heat sensitive) PMID:10354470
- bdg (bedraggled): bdg<90> PMID:17890365
- scrib (scribble): scrib<1> (somatic clone, third instar larval stage) PMID:28619817
- Diap1 (Death-associated inhibitor of apoptosis 1): Diap1<th-1> (third instar larval stage) PMID:15464574
- rst (roughest): rst<6> PMID:10552299
- kto (kohtalo): kto<T555> PMID:11171343; kto<T241> PMID:11171343; kto<T631> PMID:11171343
- CCT4 (Chaperonin containing TCP1 subunit 4): CCT4<KG09280> (somatic clone, third instar larval stage) PMID:30792539; CCT4<KG09280> (third instar larval stage) PMID:30792539
- wg (wingless): wg<l-15> (somatic clone) PMID:10662640
- dpp (decapentaplegic): dpp<D-ci.ptc> PMID:21653228

Phenotype: antennal disc
Posterior portion of the eye-antennal disc. It gives rise to the adult antennal segments and the maxillary palp, as well as contributing to the head capsule.
Identifier: FBbt:00001767
Parent terms: is a imaginal disc; part of larval antennal segment; part of eye-antennal disc
